# INTS12 (integrator complex subunit 12)

Organism: Homo sapiens
Source: TransmiR v3, ChIP-seq

Level 1: binding at a predicted promoter (119):
- hsa-mir-12122
- hsa-mir-4757
- hsa-mir-1302-10
- hsa-mir-3678
- hsa-mir-3143
- hsa-mir-190a
- hsa-mir-1302-3
- hsa-mir-6073
- hsa-mir-197
- hsa-mir-10393
- hsa-mir-8058
- hsa-mir-4295
- hsa-mir-548e
- hsa-mir-3132
- hsa-mir-3619
- hsa-mir-10400
- hsa-mir-3919
- hsa-mir-4712
- hsa-mir-4678
- hsa-mir-5696
- hsa-mir-6780b
- hsa-mir-10392
- hsa-mir-1179
- hsa-mir-1302-2
- hsa-mir-10399
- hsa-let-7b
- hsa-mir-10397
- hsa-mir-429
- hsa-mir-4683
- hsa-mir-3184
- hsa-mir-4800
- hsa-mir-7845
- hsa-mir-129-2
- hsa-mir-1183
- hsa-mir-12119
- hsa-mir-5584
- hsa-mir-4802
- hsa-mir-1288
- hsa-mir-6810
- hsa-mir-4486
- hsa-mir-4638
- hsa-mir-1234
- hsa-mir-6770-3
- hsa-mir-219a-1
- hsa-mir-4514
- hsa-mir-613
- hsa-mir-5188
- hsa-mir-8076
- hsa-mir-4522
- hsa-mir-1538
- hsa-mir-4750
- hsa-mir-9718
- hsa-mir-6529
- hsa-mir-6777
- hsa-mir-8055
- hsa-mir-548f-3
- hsa-mir-3198-2
- hsa-mir-6854
- hsa-mir-9903
- hsa-mir-3124
- hsa-mir-3661
- hsa-mir-200a
- hsa-mir-6807
- hsa-mir-6892
- hsa-mir-564
- hsa-mir-4660
- hsa-mir-200b
- hsa-let-7a-3
- hsa-mir-12133
- hsa-mir-5087
- hsa-mir-3650
- hsa-mir-4640
- hsa-mir-4511
- hsa-mir-8066
- hsa-mir-6077
- hsa-mir-5693
- hsa-mir-1303
- hsa-mir-7705
- hsa-mir-21
- hsa-mir-6740
- hsa-mir-7-2
- hsa-mir-6842
- hsa-mir-26a-1
- hsa-mir-8075
- hsa-mir-30b
- hsa-mir-4642
- hsa-mir-9898
- hsa-mir-4441
- hsa-mir-3913-2
- hsa-mir-4503
- hsa-mir-670
- hsa-mir-4440
- hsa-mir-3182
- hsa-mir-2355
- hsa-mir-6798
- hsa-mir-4763
- hsa-mir-3153
- hsa-mir-107
- hsa-mir-1843
- hsa-mir-6859-2
- hsa-mir-10394
- hsa-mir-658
- hsa-mir-146b
- hsa-mir-2467
- hsa-mir-5692c-2
- hsa-mir-30d
- hsa-mir-12130
- hsa-mir-3180-3
- hsa-mir-34a
- hsa-mir-7155
- hsa-mir-33b
- hsa-mir-3190
- hsa-mir-3913-1
- hsa-mir-6821
- hsa-mir-550a-1
- hsa-mir-4754
- hsa-mir-1180
- hsa-mir-3166
- hsa-mir-1255a

Level 2: binding at a promoter supported by high-throughput data (299):
hsa-mir-5089, hsa-mir-562, hsa-mir-5697, hsa-mir-103a-1, hsa-mir-4459, hsa-mir-659, hsa-mir-4498, hsa-mir-611, hsa-mir-6888, hsa-mir-3614, hsa-mir-450a-2, hsa-mir-140, hsa-mir-4774, hsa-mir-1233-2, hsa-mir-3942, hsa-mir-6781, hsa-mir-4651, hsa-mir-191, hsa-mir-6514, hsa-mir-3916, hsa-mir-6879, hsa-mir-6890, hsa-mir-4467, hsa-mir-3662, hsa-mir-6803,
hsa-mir-1296, hsa-mir-6819, hsa-mir-589, hsa-mir-4452, hsa-mir-3654, hsa-mir-5006, hsa-mir-324, hsa-mir-4434, hsa-mir-6735, hsa-mir-3651, hsa-mir-3115, hsa-mir-1343, hsa-mir-6861, hsa-mir-6865, hsa-mir-6895, hsa-mir-6786, hsa-mir-4738, hsa-mir-4755, hsa-mir-6762, hsa-mir-5001, hsa-mir-4728, hsa-mir-6834, hsa-mir-6847, hsa-mir-762, hsa-mir-6850,
hsa-mir-5000, hsa-mir-7110, hsa-mir-6509, hsa-mir-943, hsa-mir-6783, hsa-mir-6855, hsa-mir-1292, hsa-mir-6877, hsa-mir-5687, hsa-mir-3121, hsa-mir-6508, hsa-mir-6849, hsa-mir-2277, hsa-mir-593, hsa-mir-6806, hsa-mir-6769a, hsa-mir-664a, hsa-mir-542, hsa-let-7g, hsa-mir-450b, hsa-mir-590, hsa-mir-1181, hsa-mir-3680-2, hsa-mir-6736, hsa-mir-4804,
hsa-mir-6868, hsa-mir-2909, hsa-mir-3692, hsa-mir-6750, hsa-mir-3912, hsa-mir-4781, hsa-mir-1255b-2, hsa-mir-103a-2, hsa-mir-6884, hsa-mir-4639, hsa-mir-3177, hsa-mir-3176, hsa-mir-3157, hsa-mir-450a-1, hsa-mir-30e, hsa-mir-4742, hsa-mir-3136, hsa-mir-6878, hsa-mir-30a, hsa-mir-626, hsa-mir-4786, hsa-mir-1244-1, hsa-mir-4315-1, hsa-mir-7851, hsa-mir-1254-1,
hsa-mir-3607, hsa-mir-553, hsa-mir-6785, hsa-mir-1539, hsa-mir-7974, hsa-mir-8073, hsa-mir-4691, hsa-mir-548ac, hsa-mir-3179-4, hsa-mir-1278, hsa-mir-4672, hsa-mir-6778, hsa-mir-423, hsa-mir-4438, hsa-mir-4727, hsa-mir-4515, hsa-mir-6826, hsa-mir-4308, hsa-mir-5094, hsa-mir-548k, hsa-mir-940, hsa-mir-3684, hsa-mir-7706, hsa-mir-3615, hsa-mir-4633,
hsa-mir-499a, hsa-mir-567, hsa-mir-4771-2, hsa-mir-181b-2, hsa-mir-5088, hsa-mir-6805, hsa-mir-4659a, hsa-mir-6728, hsa-mir-4730, hsa-mir-4523, hsa-mir-1287, hsa-mir-8057, hsa-mir-6515, hsa-mir-3658, hsa-mir-6743, hsa-mir-6873, hsa-mir-4644, hsa-mir-4795, hsa-mir-4422, hsa-mir-597, hsa-mir-4720, hsa-mir-5047, hsa-mir-5009, hsa-mir-503, hsa-mir-3939,
hsa-mir-6864, hsa-mir-4453, hsa-mir-6894, hsa-mir-4782, hsa-mir-5582, hsa-mir-1914, hsa-mir-591, hsa-mir-4663, hsa-mir-6830, hsa-mir-4668, hsa-mir-30c-1, hsa-mir-3155a, hsa-mir-6844, hsa-mir-6512, hsa-mir-4751, hsa-mir-4666a, hsa-mir-1825, hsa-mir-554, hsa-mir-5581, hsa-mir-8072, hsa-mir-4677, hsa-mir-6848, hsa-mir-151a, hsa-mir-4799, hsa-mir-558,
hsa-mir-3680-1, hsa-mir-4306, hsa-mir-1285-1, hsa-mir-1293, hsa-mir-1291, hsa-mir-3130-2, hsa-mir-3618, hsa-mir-4451, hsa-mir-4685, hsa-mir-648, hsa-mir-3652, hsa-mir-4707, hsa-mir-6804, hsa-mir-1226, hsa-mir-4687, hsa-mir-625, hsa-mir-4779, hsa-mir-6751, hsa-mir-769, hsa-mir-4646, hsa-mir-586, hsa-mir-6079, hsa-mir-6827, hsa-mir-4315-2, hsa-mir-4723,
hsa-mir-548d-1, hsa-mir-628, hsa-mir-1306, hsa-mir-6070, hsa-mir-636, hsa-mir-5706, hsa-mir-6748, hsa-mir-3175, hsa-mir-6859-3, hsa-mir-612, hsa-mir-3620, hsa-mir-6739, hsa-mir-425, hsa-mir-939, hsa-mir-6870, hsa-mir-1537, hsa-mir-491, hsa-mir-581, hsa-mir-424, hsa-mir-580, hsa-mir-6753, hsa-mir-4655, hsa-mir-6501, hsa-mir-3653, hsa-mir-7113,
hsa-mir-6775, hsa-mir-3140, hsa-mir-6766, hsa-mir-6837, hsa-mir-623, hsa-mir-3064, hsa-mir-3164, hsa-mir-6741, hsa-mir-3193, hsa-mir-4647, hsa-mir-555, hsa-mir-3150a, hsa-mir-616, hsa-mir-3173, hsa-mir-5090, hsa-mir-4657, hsa-mir-6824, hsa-mir-5091, hsa-mir-579, hsa-mir-3120, hsa-mir-6749, hsa-mir-320a, hsa-mir-6831, hsa-mir-6859-1, hsa-mir-1304,
hsa-mir-632, hsa-mir-4762, hsa-mir-548al, hsa-mir-3146, hsa-mir-761, hsa-mir-7111, hsa-mir-1233-1, hsa-mir-4721, hsa-mir-1236, hsa-mir-6866, hsa-mir-7161, hsa-mir-550a-2, hsa-mir-647, hsa-mir-3179-1, hsa-let-7i, hsa-mir-6125, hsa-mir-2116, hsa-mir-4797, hsa-mir-4741, hsa-mir-7-1, hsa-mir-33a, hsa-mir-4470, hsa-mir-4749, hsa-mir-6812, hsa-mir-4448,
hsa-mir-6814, hsa-mir-1307, hsa-mir-22, hsa-mir-630, hsa-mir-5587, hsa-mir-4292, hsa-mir-576, hsa-mir-6133, hsa-mir-6840, hsa-mir-7106, hsa-mir-3677, hsa-mir-6755, hsa-mir-548ar, hsa-mir-30c-2, hsa-mir-4706, hsa-mir-6802, hsa-mir-181a-2, hsa-mir-6832, hsa-mir-1248, hsa-mir-544b, hsa-mir-6835, hsa-mir-6800, hsa-mir-671, hsa-mir-7856
